Cholelithiasis
Homo sapiens, DisGeNET, all sources

UMLS: C0008350
Class: Disease or Syndrome

Score 0.3 or more (2):
- ABCB4 (ATP binding cassette subfamily B member 4)
- ASPG (asparaginase)

Score 0.1 to 0.3 (82):
- ABCG8 (ATP binding cassette subfamily G member 8)
- UGT1A10 (UDP glucuronosyltransferase family 1 member A10)
- UGT1A8 (UDP glucuronosyltransferase family 1 member A8)
- UGT1A7 (UDP glucuronosyltransferase family 1 member A7)
- UGT1A6 (UDP glucuronosyltransferase family 1 member A6)
- UGT1A4 (UDP glucuronosyltransferase family 1 member A4)
- ABCB11 (ATP binding cassette subfamily B member 11)
- UGT1A5 (UDP glucuronosyltransferase family 1 member A5)
- UGT1A9 (UDP glucuronosyltransferase family 1 member A9)
- UGT1A3 (UDP glucuronosyltransferase family 1 member A3)
- ACVRL1 (activin A receptor like type 1)
- ALDOA (aldolase, fructose-bisphosphate A)
- ANK1 (ankyrin 1)
- AIRE (autoimmune regulator)
- APOE (apolipoprotein E)
- ARVCF (ARVCF delta catenin family member)
- BLVRA (biliverdin reductase A)
- BPGM (bisphosphoglycerate mutase)
- COMT (catechol-O-methyltransferase)
- CYP27A1 (cytochrome P450 family 27 subfamily A member 1)
- DACH1 (dachshund family transcription factor 1)
- DMPK (DM1 protein kinase)
- ELN (elastin)
- ENG (endoglin)
- EPB41 (erythrocyte membrane protein band 4.1)
- EPB42 (erythrocyte membrane protein band 4.2)
- FECH (ferrochelatase)
- GCGR (glucagon receptor)
- GDF2 (growth differentiation factor 2)
- GP1BB (glycoprotein Ib platelet subunit beta)
- GPR35 (G protein-coupled receptor 35)
- GTF2I (general transcription factor IIi)
- GYPC (glycophorin C (Gerbich blood group))
- HBB (hemoglobin subunit beta)
- HK1 (hexokinase 1)
- TNC (tenascin C)
- LIMK1 (LIM domain kinase 1)
- SMAD4 (SMAD family member 4)
- MST1 (macrophage stimulating 1)
- MYO10 (myosin X)
- PFKM (phosphofructokinase, muscle)
- PKLR (pyruvate kinase L/R)
- PEX19 (peroxisomal biogenesis factor 19)
- RFC2 (replication factor C subunit 2)
- RREB1 (ras responsive element binding protein 1)
- SLC4A1 (solute carrier family 4 member 1 (Diego blood group))
- SMPD1 (sphingomyelin phosphodiesterase 1)
- SPTA1 (spectrin alpha, erythrocytic 1)
- SPTB (spectrin beta, erythrocytic)
- TBX1 (T-box transcription factor 1)
- TCF4 (transcription factor 4)
- TPI1 (triosephosphate isomerase 1)
- HIRA (histone cell cycle regulator)
- UFD1 (ubiquitin recognition factor in ER associated degradation 1)
- UROS (uroporphyrinogen III synthase)
- CLIP2 (CAP-Gly domain containing linker protein 2)
- ZNF28 (zinc finger protein 28)
- BAZ1B (bromodomain adjacent to zinc finger domain 1B)
- GTF2IRD1 (GTF2I repeat domain containing 1)
- GNA14 (G protein subunit alpha 14)
- SEC24C (SEC24 homolog C, COPII component)
- GNE (glucosamine (UDP-N-acetyl)-2-epimerase/N-acetylmannosamine kinase)
- SEC23B (SEC23 homolog B, COPII component)
- STX12 (syntaxin 12)
- TBL2 (transducin beta like 2)
- BAZ2B (bromodomain adjacent to zinc finger domain 2B)
- DELEC1 (deleted in esophageal cancer 1)
- UGT1A1 (UDP glucuronosyltransferase family 1 member A1)
- FRMD4A (FERM domain containing 4A)
- CA10 (carbonic anhydrase 10 (inactive))
- ABCG5 (ATP binding cassette subfamily G member 5)
- HMCN1 (hemicentin 1)
- MYPN (myopalladin)
- TANC1 (tetratricopeptide repeat, ankyrin repeat and coiled-coil containing 1)
- L3MBTL4 (L3MBTL histone methyl-lysine binding protein 4)
- GUSBP11 (GUSB pseudogene 11)
- SGCZ (sarcoglycan zeta)
- JMJD1C (jumonji domain containing 1C)
- TMEM114 (transmembrane protein 114)
- MIR646HG (MIR646 host gene)
- MIR3667HG (MIR3667 host gene)
- SH2D4B (SH2 domain containing 4B)

Score below 0.1, mostly text-mined (168):
SLC10A2, UGT1A, APOB, CCK, CYP7A1, NR1H4, NPC1L1, LDLR, SLC35A2, UGGT1, CCKAR, CRP, HNF4A, IL6, MUC5AC, SERPINA1, TNF, PNPLA3, ACAT2, ALB, AR, CETP, CYP17A1, EGFR, G6PD,
GUSB, LEPR, LRP2, LRPAP1, OGG1, PPARG, PTGS2, SLCO1A2, TLR4, SLCO1B1, NAT2, ADCYAP1, ADRB3, APC, APEX1, APOBEC1, APOC1, ARSA, CAT, FLVCR2, CD36, CDK4, CDX2, CLIC1, CCR5,
ABCC2, MAP3K8, CLDN3, CR1, CTLA4, CYP8B1, DPEP1, EGF, ESR1, ESR2, FABP2, FABP6, FEN1, FGFR4, FMO3, GCG, OPN1MW, GLP1R, GPER1, GPT, GPX1, GPX3, GSTM1, GSTT1, HBA1,
HBA2, HHEX, HIF1A, HLA-A, HMGB1, HMGCR, HMOX1, IL1B, IL1RN, IL10, IL13, IL18, KRT18, LCN2, LEP, MBNL1, MC4R, MECP2, MMP2, MMP9, MUC1, MUC2, NOS2, ABCB1, SERPINB5,
PLA2G2A, MAP2K5, RBP4, RNASEL, RPL4, SORT1, S100A8, SHBG, SHH, SLC10A1, SLC11A1, SOD1, SPINK1, SPP1, SST, SULT1E1, TGFB1, TLR2, TP53, TRAF3, VEGFA, VIPR1, XPC, XRCC1, ST8SIA4,
PLA2G10, ABCC3, CLDN2, XPR1, GLP2R, NRXN3, ADIPOQ, ABCG2, CHD1L, FGF19, NR1H3, SLC22A7, PPARGC1A, FAIM2, ATP11A, SMUG1, PART1, POT1, CDHR5, CCL28, RETN, CXCL16, IFIH1, EHMT1, BMF,
GGTLC1, SLC51B, SLCO6A1, PPARGC1B, LIX1, DDX53, PCSK9, OR10A4, GSTK1, LINC01194, MIR122, MIR210, MIR372, OPN1MW2, ZGLP1, MICA, OPN1MW3, LOC102724197
